# histone demethylase activity

Organism: Arabidopsis thaliana
Source: Gene Ontology annotations
Aspect: molecular function
Evidence codes: IBA biological aspect of ancestor; IDA direct assay; IGI genetic interaction; IMP mutant phenotype

Catalysis of the removal of a methyl group from a histone.

Genes annotated directly (4):
- AT1G63490 (transcription factor jumonji (jmjC) domain-containing protein): enables, IBA
- AT5G06550 (transferring glycosyl group transferase): enables, IGI with AT5G63080 PMID:22483719
- AT5G46910 (Transcription factor jumonji (jmj) family protein / zinc finger (C5HC2 type) family protein): enables, IDA PMID:30899015; IBA
- FLD (protein FLOWERING locus D-like protein): enables, IMP PMID:14593187

Further genes annotated to more specific terms (17):
LDL3, REF6, B160, AT5G63080, MEE27, IBM1, PKDM7D, AT4G00990, JMJ18, AT3G45880, AT2G38950, AT1G11950, JMJ14, AT1G62310, AT1G09060, ELF6, JMJD5

Identifier: GO:0032452
Parent terms: is a protein demethylase activity; is a histone modifying activity
Child terms with annotated genes: histone H3 demethylase activity (19); histone H4 demethylase activity (1)
